serine-tRNA ligase activity
Candidozyma auris, Gene Ontology annotations

Catalysis of the reaction: ATP + L-serine + tRNA(Ser) = AMP + diphosphate + L-seryl-tRNA(Ser). Also catalyzes the formation of L-seryl-tRNA(Sec) from tRNA(Sec), the special tRNA for selenocysteine.

Identifier: GO:0004828
Synonyms: seryl-tRNA synthetase activity
Parent terms: is a aminoacyl-tRNA ligase activity
Aspect: molecular function
Evidence codes: IEA electronic annotation

Genes annotated directly (2):
- CJI97_000524: enables, IEA
- CJI97_005141: enables, IEA
